Factor: caup (caupolican)
Species: Drosophila melanogaster
Database: GTRD 18.06
Method: at least one ChIP-seq meta-cluster of the factor in the promoter, -1000 to +100 bp from the transcription start site

Bound genes (142):
- Svil (Supervillin)
- amon (amontillado)
- NK7.1 (NK7.1)
- Ubr3 (Ubr3 ubiquitin ligase)
- CBP (sarcoplasmic calcium-binding protein)
- Acsf2 (Acyl-CoA synthetase family member 2)
- nej (nejire)
- Ca-alpha1T (Ca[2+]-channel protein alpha[[1]] subunit T)
- CG11594 (uncharacterized protein)
- Gr64a (Gustatory receptor 64a)
- CG4199 (uncharacterized protein)
- MYPT-75D (Myosin phosphatase targeting subunit 75D)
- Tob (Transducer of ERBB2)
- Drip (drip)
- dlg1 (discs large 1)
- RpS15Aa (Ribosomal protein S15Aa)
- RpL7A (Ribosomal protein L7A)
- Muc68D (Mucin 68D)
- CG13510 (uncharacterized protein)
- Kal1 (Kallmann syndrome 1)
- CG42784 (uncharacterized protein)
- Fas2 (Fasciclin 2)
- yin (yin)
- tRNA:Ile-AAT-1-9 (transfer RNA:Isoleucine-AAT 1-9)
- CG34355 (uncharacterized protein)
- CG34417 (uncharacterized protein)
- CG31676 (uncharacterized protein)
- lncRNA:CR44619 (long non-coding RNA:CR44619)
- asRNA:CR43964 (antisense RNA:CR43964)
- lncRNA:CR42657 (long non-coding RNA:CR42657)
- CG10931 (uncharacterized protein)
- CG17075 (uncharacterized protein)
- Nepl19 (Neprilysin-like 19)
- RpS5a (Ribosomal protein S5a)
- lncRNA:CR44651 (long non-coding RNA:CR44651)
- CG42565 (uncharacterized protein)
- dx (deltex)
- ITP (Ion transport peptide)
- fkh (fork head)
- Chchd2 (Coiled-coil-helix-coiled-coil-helix domain containing 2)
- bbg (big bang)
- CG11892 (uncharacterized protein)
- FASN1 (Fatty acid synthase 1)
- Dys (Dystrophin)
- CG18622 (uncharacterized protein)
- sub (subito)
- CG42353 (uncharacterized protein)
- SK (small conductance calcium-activated potassium channel)
- org-1 (optomotor-blind-related-gene-1)
- asRNA:CR44382 (antisense RNA:CR44382)
- asRNA:CR44512 (antisense RNA:CR44512)
- CG16956 (uncharacterized protein)
- CG9981 (uncharacterized protein)
- CG3588 (uncharacterized protein)
- CG1812 (uncharacterized protein)
- Reph (Regulator of eph expression)
- pip (pipe)
- CG12075 (uncharacterized protein)
- Obp99b (Odorant-binding protein 99b)
- CNT2 (Concentrative nucleoside transporter 2)
- CG32767 (uncharacterized protein)
- CG43850 (uncharacterized protein)
- mir-314 (mir-314 stem loop)
- CG45061 (uncharacterized protein)
- GILT2 (Gamma-interferon-inducible lysosomal thiol reductase 2)
- CG5541 (uncharacterized protein)
- CG42815 (uncharacterized protein)
- Sptr (Sepiapterin reductase)
- Kank (kank)
- CG2816 (uncharacterized protein)
- CG4829 (uncharacterized protein)
- CG12643 (uncharacterized protein)
- RpS28b (Ribosomal protein S28b)
- CG9992 (uncharacterized protein)
- Dh31-R (Diuretic hormone 31 Receptor)
- CG4586 (uncharacterized protein)
- CG14853 (uncharacterized protein)
- Cht7 (Chitinase 7)
- dpr20 (defective proboscis extension response 20)
- cpo (couch potato)
- PHDP (Putative homeodomain protein)
- RpS14b (Ribosomal protein S14b)
- RhoGAP19D (Rho GTPase activating protein at 19D)
- dnc (dunce)
- CG43390 (uncharacterized protein)
- ph-p (polyhomeotic proximal)
- ben (bendless)
- Jheh1 (Juvenile hormone epoxide hydrolase 1)
- asRNA:CR46005 (antisense RNA:CR46005)
- OtopLa (Otopetrin-like a)
- CG2930 (uncharacterized protein)
- RluA-1 (RluA pseudouridine synthase 1)
- CG1090 (uncharacterized protein)
- Sgt (small glutamine-rich tetratricopeptide containing protein)
- CG12480 (uncharacterized protein)
- fray (frayed)
- OtopLb (Otopetrin-like b)
- CG43658 (uncharacterized protein)
- CG1628 (uncharacterized protein)
- Nepl20 (Neprilysin-like 20)
- CG17544 (uncharacterized protein)
- CG43325 (uncharacterized protein)
- AANATL7 (Arylalkylamine N-acetyltransferase-like 7)
- CG13511 (uncharacterized protein)
- CG7694 (uncharacterized protein)
- CG18128 (uncharacterized protein)
- CG2258 (uncharacterized protein)
- Gs2 (Glutamine synthetase 2)
- l(1)G0320 (lethal (1) G0320)
- Regnase-1 (Regnase 1)
- su(r) (suppressor of rudimentary)
- bbx (bobby sox)
- Mad (Mothers against dpp)
- CG5897 (uncharacterized protein)
- axed (axundead)
- CG13501 (uncharacterized protein)
- Apoltp (Apolipoprotein lipid transfer particle)
- Hexo2 (Hexosaminidase 2)
- CG15747 (uncharacterized protein)
- CG5254 (uncharacterized protein)
- CG45064 (uncharacterized protein)
- jp (junctophilin)
- lncRNA:CR43126 (long non-coding RNA:CR43126)
- CG4467 (uncharacterized protein)
- CG32191 (uncharacterized protein)
- CG17982 (uncharacterized protein)
- prage (prage)
- CG3348 (uncharacterized protein)
- Syx4 (Syntaxin 4)
- Nrx-1 (Neurexin 1)
- CG43326 (uncharacterized protein)
- out (outsiders)
- CG45065 (uncharacterized protein)
- CG32267 (uncharacterized protein)
- CG34056 (uncharacterized protein)
- lncRNA:CR42794 (long non-coding RNA:CR42794)
- FBgn0259700
- Ptpmeg2 (Protein tyrosine phosphatase Meg2)
- CG6345 (uncharacterized protein)
- Tsp5D (Tetraspanin 5D)
- PKD (Protein Kinase D)
- Setd3 (SET domain containing 3)
